periventricular nodular heterotopia 9
Xenopus tropicalis, Alliance of Genome Resources disease annotations

A periventricular nodular heterotopia characterized as a malformation of cortical development that has material basis in heterozygous mutation in the MAP1B gene on chromosome 5q13.

Identifier: DOID:0061246
Synonyms: PVNH9
Parent terms: is a periventricular nodular heterotopia; is a autosomal dominant disease
Evidence codes: IEA electronic annotation

Associated genes (1):
- map1b (microtubule associated protein 1B): implicated via orthology, IEA based on MAP1B (Hsa)
